microRNA set: regulation of skeletal muscle satellite cell proliferation (GO:0014842)
Species: Homo sapiens
Database: miEAA, GO Annotations indirect mature

microRNAs (6):
- hsa-miR-26a-5p
- hsa-miR-26b-5p
- hsa-miR-346
- hsa-miR-34a-5p
- hsa-miR-629-5p
- hsa-miR-7-5p
